TG(20:1(11Z)/22:5(7Z,10Z,13Z,16Z,19Z)/22:6(4Z,7Z,10Z,13Z,16Z,19Z))
Homo sapiens, Harmonizome dataset HMDB Metabolites of Enzymes

Link: http://www.hmdb.ca/metabolites/HMDB50830
Set type: metabolite
Association: protein-metabolite associations by manual literature curation
Measurement: association by literature curation

Genes (34):
APOA1, APOA4, APOA5, APOB, APOC3, APOE, CD36, CEL, CES1, CETP, CPT1A, CPT1B, CPT2, DGAT1, DGAT2, LIPA, LIPC, LIPE, LIPF, LIPG, LPL, MGLL, MOGAT1, MOGAT2, MOGAT3,
MTTP, P4HB, PLB1, PNLIP, PNLIPRP1, PNLIPRP2, PNPLA3, PNPLA4, SLC27A1
